Organism: Rattus norvegicus
Source: miEAA, miRWalk GO mature

microRNAs (5):
rno-miR-132-3p, rno-miR-214-3p, rno-miR-223-3p, rno-miR-290, rno-miR-494-3p

microRNA set: GO0019233 sensory perception of pain
